# PD180434

Organism: Homo sapiens
Source: Probes & Drugs

Targets (4):
- ADORA2A (adenosine A2a receptor): biochemical pActivity 8.8
- ADORA3 (adenosine A3 receptor): biochemical pActivity 5.74
- ADORA1 (adenosine A1 receptor): biochemical pActivity 6.41
- ADORA2B (adenosine A2b receptor): biochemical pActivity 6.14
